Nr3c1
Mus musculus, miEAA, miRTarBase mature

microRNAs (9):
mmu-miR-129-5p, mmu-miR-1897-5p, mmu-miR-28b, mmu-miR-28c, mmu-miR-3057-5p, mmu-miR-30e-5p, mmu-miR-362-5p, mmu-miR-425-5p, mmu-miR-5130
